Organism: Candidozyma auris
Source: Gene Ontology annotations
Aspect: biological process
Evidence codes: IEA electronic annotation

Genes annotated directly (1):
- B9J08_001911: acts upstream of or within, IEA

GO term: positive regulation of mRNA splicing, via spliceosome
Any process that activates or increases the rate or extent of mRNA splicing via a spliceosomal mechanism.
Identifier: GO:0048026
Synonyms: positive regulation of nuclear mRNA splicing, via spliceosome; up regulation of nuclear mRNA splicing, via spliceosome; up-regulation of nuclear mRNA splicing, via spliceosome; upregulation of nuclear mRNA splicing, via spliceosome
Parent terms: is a positive regulation of RNA splicing; is a regulation of mRNA splicing, via spliceosome; is a positive regulation of mRNA processing
Regulates: positively regulates mRNA splicing, via spliceosome
